microRNA set: lysosomal membrane organization (GO:0097212)
Species: Homo sapiens
Database: miEAA, GO Annotations indirect mature

microRNAs (2):
hsa-miR-148b-3p, hsa-miR-335-5p
